# DYRK3 (dual specificity tyrosine phosphorylation regulated kinase 3)

Organism: Homo sapiens
Source: KEA3, PIPs library
Content: binding partners predicted by PIPs

Interacting proteins (14):
ACTG1 EIF4E INSR JAK2 KIT PABPC1 PDGFRA PDGFRB PRKCG PRKCI PRKCZ STAT1 STAT3 STAT5A
